Set: PFN1
Species: Homo sapiens
Database: Harmonizome dataset MSigDB Cancer Gene Co-expression Modules
Description: profilin 1. This gene encodes a member of the profilin family of small actin-binding proteins. The encoded protein plays an important role in actin dynamics by regulating actin polymerization in response to extracellular signals. Deletion of this gene is associated with Miller-Dieker syndrome, and the encoded protein may also play a role in Huntington disease. Multiple pseudogenes of this gene are located on chromosome 1. [provided by RefSeq, Jul 2012] (NCBI Entrez Gene Database, 5216)
Link: http://www.broadinstitute.org/gsea/msigdb/cards/GCM_PFN1
Set type: co-expressed gene
Association: gene-gene associations by co-expression of genes across collections of microarray samples
Measurement: gene expression by microarray or RNA-seq

Genes (51):
- CFL1 (cofilin 1)
- PPP4C (protein phosphatase 4 catalytic subunit)
- HNRNPD (heterogeneous nuclear ribonucleoprotein D)
- NDUFA12 (NADH:ubiquinone oxidoreductase subunit A12)
- HNRNPL (heterogeneous nuclear ribonucleoprotein L)
- RPS19 (ribosomal protein S19)
- SET (SET nuclear proto-oncogene)
- MSN (moesin)
- HCLS1 (hematopoietic cell-specific Lyn substrate 1)
- APRT (adenine phosphoribosyltransferase)
- OAZ1 (ornithine decarboxylase antizyme 1)
- NONO (non-POU domain containing octamer binding)
- CBFB (core-binding factor subunit beta)
- PSMB2 (proteasome 20S subunit beta 2)
- MCM6 (minichromosome maintenance complex component 6)
- APEX1 (apurinic/apyrimidinic endodeoxyribonuclease 1)
- PTMA (prothymosin alpha)
- CLIC1 (CLIC family member 1)
- RPS7 (ribosomal protein S7)
- PSME1 (proteasome activator subunit 1)
- ATP5F1C (ATP synthase F1 subunit gamma)
- PPIA (peptidylprolyl isomerase A)
- PFN1 (profilin 1)
- SRSF9 (serine and arginine rich splicing factor 9)
- ATP5F1B (ATP synthase F1 subunit beta)
- PRMT1 (protein arginine methyltransferase 1)
- SNRPD2 (small nuclear ribonucleoprotein D2 polypeptide)
- HDAC1 (histone deacetylase 1)
- H2AZ1 (H2A.Z variant histone 1)
- RPS8 (ribosomal protein S8)
- RPL27 (ribosomal protein L27)
- PSMD8 (proteasome 26S subunit, non-ATPase 8)
- SNRPA (small nuclear ribonucleoprotein polypeptide A)
- RPS24 (ribosomal protein S24)
- RPL19 (ribosomal protein L19)
- RPS5 (ribosomal protein S5)
- RPL29 (ribosomal protein L29)
- RHOA (ras homolog family member A)
- SNRPD3 (small nuclear ribonucleoprotein D3 polypeptide)
- RPL21 (ribosomal protein L21)
- CSNK2B (casein kinase 2 beta)
- DRAP1 (DR1 associated protein 1)
- ILF2 (interleukin enhancer binding factor 2)
- HNRNPM (heterogeneous nuclear ribonucleoprotein M)
- GPSM3 (G protein signaling modulator 3)
- ARHGEF1 (Rho guanine nucleotide exchange factor 1)
- SLC25A3 (solute carrier family 25 member 3)
- NUCLEOLIN (nucleolin multifunctional protein)
- EIF4A1 (eukaryotic translation initiation factor 4A1)
- RPL14 (ribosomal protein L14)
- ARHGDIB (Rho GDP dissociation inhibitor beta)
